Organism: Homo sapiens
Source: Harmonizome dataset DISEASES Text-mining Gene-Disease Association Evidence Scores
Set type: disease
Association: gene-disease associations from automated text-mining of biomedical literature
Measurement: association by text-mining

Genes (24):
- CYP11B2 (cytochrome P450 family 11 subfamily B member 2)
- REN (renin)
- CYP11B1 (cytochrome P450 family 11 subfamily B member 1)
- NR3C2 (nuclear receptor subfamily 3 group C member 2)
- AGT (angiotensinogen)
- POMC (proopiomelanocortin)
- HSD11B2 (hydroxysteroid 11-beta dehydrogenase 2)
- WNK4 (WNK lysine deficient protein kinase 4)
- ADD1 (adducin 1)
- KCNJ5 (potassium inwardly rectifying channel subfamily J member 5)
- ATP2B3 (ATPase plasma membrane Ca2+ transporting 3)
- SCNN1G (sodium channel epithelial 1 subunit gamma)
- CACNA1D (calcium voltage-gated channel subunit alpha1 D)
- WNK1 (WNK lysine deficient protein kinase 1)
- ABCC9 (ATP binding cassette subfamily C member 9)
- ATP1A4 (ATPase Na+/K+ transporting subunit alpha 4)
- SCNN1B (sodium channel epithelial 1 subunit beta)
- ADRB2 (adrenoceptor beta 2)
- ATP1A1 (ATPase Na+/K+ transporting subunit alpha 1)
- ACE (angiotensin I converting enzyme)
- POR (cytochrome p450 oxidoreductase)
- HSD3B1 (hydroxy-delta-5-steroid dehydrogenase, 3 beta- and steroid delta-isomerase 1)
- PRKAR1A (protein kinase cAMP-dependent type I regulatory subunit alpha)
- MLX (MAX dimerization protein MLX)

Gene list: glucocorticoid-remediable aldosteronism
OMIM mapping confirmed by DO. [SN]. (Human Disease Ontology, DOID_14080)
